Organism: Homo sapiens
Source: ChEA3 tissue library, osteoblast
Content: genes co-expressed with the factor in samples of this tissue

Co-expressed genes (300):
MGA, RICTOR, TMEM33, ZNF407, ZBTB41, COP1, RNF169, CEP350, BIRC6, KDM5A, ZNF484, RLIM, STXBP5, ZNF813, FOXN2, RAP2A, VCPIP1, RO60, SLC39A9, MIB1, ZBED6, TRAPPC8, HAPSTR1, BRWD1, INSIG1,
ERCC6L2, DENND4C, ATG2B, GDAP2, LRRC58, ZNF805, TMX2P1, USP24, HERC1, AC000367.1, DNAJC13, ARHGAP12, SETX, PIKFYVE, PYGO1, ALMS1, HECTD1, KIAA0825, HIPK3, DSEL, NBAS, USP9X, TDRD3, MED13, ATL3,
FNIP1, VPS13C, WASHC4, ZNF652, GPATCH2, DMXL2, ZXDA, ZNF221, SLC4A7, ZYG11B, SMG1P4, KLHL8, ARFGEF2, FRS2, ZZZ3, ACAP2, TULP4, N4BP2, SBNO1, ZSCAN20, CSNK1A1, PALS2, SLC30A7, ZNF644, MYO9A,
RP11-484L7.2, GAN, TOPORS, RIF1, VPS13D, ZNF148, DMXL1, UBR5, KLHL11, ANKRD36C, USP34, CAND1, TOGARAM1, CCDC171, CCDC7, ZNF587B, SNX13, OR7E13P, SAYSD1, TRPM7, SMG1P3, INO80D, ATMIN, AC092881.1, OSBPL8,
PRDM5, ZNF782, VNN3P, RP11-329J18.4, RPL18P10, DUTP7, SHPRH, MIER1, RANBP2, PARG, RP11-124L9.1, WDR7, BLID, HECA, SMG1P1, DYNC2H1, RP11-631M6.3, ATAD2B, RB1CC1, DSE, SLC16A7, ZNF417, SKIC3, RALGAPA1P1, DENND1B,
RBM12B, PDP1, RESF1, NOTCH2NLA, TAS2R13, LNPEP, HSPD1P11, BLTP1, ZSCAN31, HLA-DPB2, METTL25, RP11-113D6.10, PCDHGB9P, PIK3R4, PAFAH1B2, TET2, GPR22, RP11-176H8.1, RP11-322D14.1, UHRF2P1, MAPK9, NUFIP2, SNX2P2, FAM76A, BNIP2,
SP3, SMAD5, RP11-420K10.1, INSR, KIF27, LINS1, RP11-307N16.6, CSNK1G3, ZFP30, ZNF460, RP5-916O11.3, KMT2C, MKLN1, LYST, NCR3LG1, TCP11L2, GUSBP9, TECRL, ILF2P1, VPS50, APLF, ZNF136, OTULIN, AC016549.1, RP11-272L13.4,
LRBA, PIK3C2A, RP11-453N18.1, SLFN5, STXBP4, ANKRD44, RPL36AP48, GCSAML, FRRS1, ZNF141, RP11-428G5.7, KRT8P46, RP11-144O23.22, TMTC3, KCNJ13, ARL5A, CDYL, KRT18P31, TAS2R20, RGPD8, SNRPGP18, RTL1, CTC-527H23.1, THAP12P7, TRPS1,
CLTC, DNM1P47, RP11-351O1.4, ZNF121, RPS16P5, APOBEC4, ADGB, ZNF81, CEP162, TAS2R9, ZBTB20, TAS2R31, RPL17P17, ANKRD36, RBM15, RP11-666A8.11, REST, CCDC150P1, FOXP1, RP11-410C4.2, CYP51A1, UBR2, OR7E2P, HLA-Z, RP11-420B22.2,
ZNF252P, PIAS2, ZNF586, SHOC1, FBXL4, SWT1, RP4-777G9.1, H2AC20, H4C2, SOX4, TBCAP2, RP11-81B10.2, RP13-461N9.2, GPC6, FAM204CP, PHF3, ABCC4, ELOBP4, ANKAR, ARFGEF1, KRT8P44, MARK2P8, ZFX, RLF, PHB1P2,
SPG11, INSYN2A, HSBP1P1, KANSL1L, CHCHD4P5, SENP5, TRAJ5, H4C4, RAB37, PDS5A, SMG1, ZNF573, BROX, RP11-272L13.2, RP11-768G7.1, AC074375.1, AC013264.1, CTD-2008O4.1, ANGPTL3, CFL1P3, GNRHR, FER, CTD-2339M3.1, OPA1, H4C5,
SATB2, RP3-453I5.2, RP11-525G12.1, B3GAT1, ZNF836, BLTP3B, EPC2, CEP85L, ASB7, RP11-277I20.2, TAS2R30, RP11-5N19.3, STON2, AC019070.1, H2AC7, ZBTB43, CLDN20, SUMO2P14, RPL9P16, PCNAP1, POMK, ASAH2B, PRR13P1, ZNF551, ZNF254

Transcription factor: ZNF845 (zinc finger protein 845)
